Organism: Homo sapiens
Source: KEA3, PhosphoSitePlus 2021 library
Content: substrates from PhosphoSitePlus

Substrates (8):
BID, CDKN1A, ATN1, MYC, APP, NFATC1, APLP2, OSBP2

Kinase: MAPK10 (mitogen-activated protein kinase 10)
